Organism: Homo sapiens
Source: ChEA3 tissue library, prostate
Content: genes co-expressed with the factor in samples of this tissue

Co-expressed genes (300):
CWC15, MRPS31, HSPA14, MRPL46, SNUPN, NBEAP3, RP11-27I1.4, ZNF57, EMG1, ABCC6P1, CENPBD1P, MRPL35, SLC30A5, VMA12, MRPL36, LAP3, RP11-111F5.5, PIGBOS1, RP3-461F17.3, FKBP4, NDUFV2P1, ATG101, PRPF18, NOL12, C15orf61,
POLR1E, AK1, EEF2KMT, OBI1, ZNF174, BMS1, ALG10, PAIP2, POLDIP2, MDP1, RAMAC, GOLGA2P8, OVCA2, ADSL, IQCH, SYNJ2BP-COX16, RP11-104G3.2, MED11, CHRNA5, EMC9, RP11-611O2.3, TIMM9, MBLAC1, ANTXRL, TTI2,
UCHL3, PSMC2, SCAMP1, TSTD3P, RP11-453E17.3, TUBBP5, RP11-204M4.2, IGHE, KCNE2, ZNF883, ADPRHL1, PA2G4, SRP54-AS1, RHOXF1P1, RCL1, ATP5MJ, COQ9, CFAP20, RP11-340E6.1, IK, PELO, TDH, FAM187A, MYG1, TP53TG3D,
ZDHHC4, MRPS18C, BEND3P1, EIF2B2, TZMP1, FAM86FP, TMEM128, ZNF232, TIPIN, PUDP, NARS2, ZNF845, GPN3, FAM91A1, MISFA, FAM216A, AC011043.2, AC011841.1, RPP38, LIAT1, FAM91A3P, SPDYE12, SLIRP, RP11-262H14.11, GCSHP5,
OR7E38P, MKRN3, METTL1, DUXAP8, ELP3, GCSH, RXYLT1, C14orf93, MRPS31P4, WASHC2FP, FADD, CCNQ, TCP10L, FBP2, NDUFAF2, PARG, PSMA4, FAM86HP, TIMM10, TUBA8, NOL10, MRPL51, PPP1R2, C3orf38, NDUFV2,
CTD-2574D22.6, MRPS9, TEN1, AKTIP, ERCC8, MIPEPP3, ESRRAP2, CCDC25, ITGAE, THUMPD3, NPM1P23, RP1-37E16.12, NRN1L, SRA1, POLR2F, PTCHD3P1, NIFK, SLC25A1P5, LA16C-306E5.2, FAM86KP, ZNF205, ENHO, MRPS7, UBE2L3, TMEM209,
GTPBP4, AC093724.2, PTMAP4, ZNF32, RP11-214K3.25, ZWILCH, CTC-459F4.6, RP11-77K12.5, SMURF2P1, IMP3, FAHD1, ANKRD18CP, AP000304.12, MRM2, PUS3, CFAP47, CCL27, BCRP7, RP11-369J21.13, TCL1B, CTD-2331H12.8, SMIM2, RPL23AP2, CTD-3105H18.16, RP11-727A23.1,
TOMM5, ZNF816, COX7B, RP11-145E5.5, RPS4XP16, LA16C-60G3.6, DCTN6, DHRS4, TEX21P, CDC123, RP11-756A22.7, CETN3, RP11-402G3.3, BRIX1, SPTLC1P1, PSMD7, TMEM258, CCDC175, IFT70B, ATE1OSP, IFT70A, RP11-755J8.1, MRPS17, RP11-551L14.8, ZNF816-ZNF321P,
RP11-73B2.6, ENDOU, SNW1, AC092835.2, DIS3L, MRPL1, IDI2, GAPDHS, NUDT2, TXNL4B, SENP8, CTXN2, RP11-529H20.3, OR6E1P, NDUFA6, CTD-2547E10.6, NABP2, AP002884.2, DFFBP1, NCOR1P1, IMPA1P1, C16orf46, RP11-195F19.5, ISL2, ZCCHC18,
RP11-15H20.8, TMEM70, RP11-81A22.5, SMIM10L2B, RP11-50E11.2, DHX29, RP11-330M2.4, TSSK2, AARSD1, AC016582.2, REP15, RNF2P1, KLRA1P, FAM86JP, ULK4P1, ANKFN1, POP4, PET117, ZNF705EP, LINC03124, FIGNL2, OR7E12P, BMS1P7, CDIPTOSP, RPS10,
RP11-123K3.4, FTCDNL1, RP11-215A19.2, SLC25A51, RAB28P5, MCTS1, ZNF705A, RP11-795F19.5, BMS1P21, LINC00674, FAM182B, RP11-69H7.2, DNAJA2, RP11-618P13.1, FLVCR2, RP3-370M22.8, FAM187B2P, RP11-423H2.1, RP11-343C2.7, RPSAP41, KRT8P47, ATF1, NTAQ1, SIGLEC22P, HOXA6,
HSFY2, UBE2Q2P6, RP11-141C7.5, RP4-614O4.11, C6orf47, WDR89, ZSCAN32, OR8T1P, GRPEL1, OR7E126P, RP11-403P17.5, RP11-1281K21.2, RP11-403F21.4, ZBTB45P1, CTD-2313N18.7, CSPG4P5, RP11-23J9.6, RP11-586K12.13, RP11-231C14.6, GS1-114I9.3, PYM1, CR848007.2, RP5-937E21.8, RP11-506K19.1, AASDHPPT

Transcription factor: SNAPC5 (small nuclear RNA activating complex polypeptide 5)
